GO term: regulation of platelet-derived growth factor receptor-alpha signaling pathway
Species: Macaca mulatta
Database: Gene Ontology annotations
Description: Any process that modulates the frequency, rate or extent of platelet-derived growth factor receptor-alpha signaling pathway.
Identifier: GO:2000583
Synonyms: regulation of alphaPDGF receptor signaling pathway; regulation of PDGF receptor-alpha signaling pathway; regulation of platelet-derived growth factor receptor-alpha signalling pathway
Parent terms: is a regulation of platelet-derived growth factor receptor signaling pathway
Regulates: regulates platelet-derived growth factor receptor-alpha signaling pathway
Child terms with annotated genes: negative regulation of platelet-derived growth factor receptor-alpha signaling pathway (1)
Aspect: biological process
Evidence codes: IEA electronic annotation

Genes annotated directly (2):
- IFT20 (intraflagellar transport 20): involved in, IEA
- CBL (Cbl proto-oncogene): involved in, IEA

Further genes annotated to more specific terms (1):
ADIPOQ
